# regulation of cardiac conduction

Organism: Mus musculus
Source: Gene Ontology annotations
Aspect: biological process
Evidence codes: IBA biological aspect of ancestor; IEA electronic annotation; IMP mutant phenotype; ISO sequence orthology

Any process that modulates the frequency, rate or extent of cardiac conduction.

Genes annotated directly (7):
- Ace2 (angiotensin converting enzyme 2): involved in, IEA; ISO
- Agt (angiotensinogen): involved in, ISO
- Dsg2 (desmoglein 2): involved in, IMP PMID:26085008
- Ehd3 (EH-domain containing 3): involved in, IMP PMID:25825486
- Nkx2-5 (NK2 homeobox 5): involved in, IMP PMID:18689573
- Tmem65 (transmembrane protein 65): involved in, IMP PMID:26403541; IBA
- Tnni3k (TNNI3 interacting kinase): involved in, IMP PMID:23236294; IEA

Further genes annotated to more specific terms (6):
- Ank2 (ankyrin 2, brain)
- Gja5 (gap junction protein, alpha 5)
- Gjd3 (gap junction protein, delta 3)
- Ryr2 (ryanodine receptor 2, cardiac)
- Tbx5 (T-box 5)
- Trpm4 (transient receptor potential cation channel, subfamily M, member 4)

Identifier: GO:1903779
Parent terms: is a regulation of heart contraction
Regulates: regulates cardiac conduction
Child terms with annotated genes: regulation of atrial cardiac muscle cell action potential (4); negative regulation of cardiac conduction (1); positive regulation of cardiac conduction (1)
